Organism: Rattus norvegicus
Source: miEAA, GO Annotations indirect mature

microRNAs (1):
rno-miR-145-5p

microRNA set: granzyme-mediated programmed cell death signaling pathway (GO:0140507)
